sodium ion transport
Homo sapiens, miEAA, miRPathDB GO Biological process mature

microRNAs (2):
- hsa-miR-133b
- hsa-miR-21-5p
